# ZNF354B (zinc finger protein 354B)

Organism: Homo sapiens
Source: ChEA3 tissue library, other lower GI
Content: genes co-expressed with the factor in samples of this tissue

Co-expressed genes (300):
WDR74, MTRNR2L11, RPL31P20, RP11-95P9.1, RP11-466H18.1, SEMA3D, AC104389.1, LRRN3, H2AC21, PCDH9, H2BC3, FSTL5, GPC6, ZEB2, RP11-138C24.2, ATRNL1, RPL21P50, RPL21P109, KCNT2, CNTN6, ADGRL3, MTRNR2L6, BEND4, TET1, SPTA1,
CTD-2265D6.2, ROBO2, FOXP2, CDK6, SLC5A7, H4C6, SH3GL3, ADGRB3, PDE1A, GAB1, ELAVL4, HNRNPA1P29, PRSS35, NOL4, FAT4, FAT3, MEST, FAT1, RBMS3, LRRTM3, PDE5A, SOX11, APC, NDUFB4P2, OR51R1P,
HDAC1P1, RP11-648L3.1, NXPH2, AC011155.1, N4BP2, TENM1, ANKRD50, ZNF521, RPL17P19, AHSP, RP11-427P5.2, COLEC10, PLAG1, ANK2, NRK, GUCY1A1, HAUS1P3, RP11-379I19.2, HMGA2, CTNNA3, PKIA, LIFR, RP11-572P18.1, RP11-460B17.1, CCND2,
GYPA, GLRX5, ZC3H11D, TMEFF2, MPDZ, CAMK4, H2AC4, IL1RAPL1, ASCL1, NELL1, PHF3, MEOX2, MTRNR2L8, PEG3, SPOCK3, TAGLN3, H4C13, RYR2, HHIP, THUMPD3P1, SGO1P1, RP11-677N16.1, PDE3B, ADGRL2, ARHGAP5,
CNTNAP2, NRSN1, KIAA0408, RPL23AP33, PTCH2, SGCD, RP11-107E21.1, CPA6, TRIM24, RPS15AP3, RP6-60B16.1, STOX2, MTND6P32, RPL39P26, FLRT3, TMEM225, CLASP2, MAB21L3, RP11-536C10.3, OR52P2P, ZNF91, RTTN, IQCJ, OGN, KLHL4,
SACK1A, MTND1P6, KCNH7, ST6GALNAC3, STMN2, RAB3C, NEXMIF, ANOS1, SRY, LRRC17, RP11-21G15.1, H2BC14, NFU1P2, SNRPGP12, MYO1B, SEMA3A, TRIM71, MUSK, RARB, MYO3A, KLHL23, CTD-2210A23.1, NLRP14, B3GALT2, TMEM178B,
MTRNR2L1, PHACTR2, H4C4, ASXL3, HADHAP1, PBX3, HAVCR1, NBAS, CDON, NECTIN3, CDH19, TMOD2, ZIK1, NUP155, CCDC88A, AC136896.2, PLXDC2, KIF5C, NEUROD6, PCDH18, ZNF644, SCN7A, ST8SIA3, PTPRD, CHRM3,
IGF2BP1, PDZRN4, EML4, KNTC1, RP11-343B22.2, PWWP2AP1, ZZZ3, ZNF518B, RP11-777B9.1, SLITRK6, GEMIN8P3, NOBOX, AC005307.3, OR11Q1P, PRKG1, HEMGN, PTGER3, PLP1, RP11-5N19.3, MGA, ATP8A1, ZFHX4, PIEZO2, IGF2BP3, PLCE1,
ZNF462, CCDC68, RP11-576C2.1, TAS2R46, H4C1, RP11-491H9.4, PHB1P16, BMPR1A, SLC8A1, PGAP1, RP11-97F8.1, AC000111.5, RP11-491H9.3, NCAM2, SLITRK1, KITLG, GPR63, BLTP1, RP11-311B14.1, LDHAL6DP, MAB21L1, MAGI3, SSBP2, RP11-690D19.4, RIF1,
RP11-713H12.2, ARID2, DNAJA1P4, SYDE2, MEIS2, POU2F1, CAND1, NRXN1, NEGR1, RP11-211A18.1, MRPS33P2, ZNF551, PEG10, USP24, SYT4, CTD-2146O16.1, TEK, FAM47A, AMELX, UNC13C, DCX, MAP2, AL513412.1, ZNF804A, CKAP5,
GFRA1, MBNL3, GPR143YP, ALMS1, PGAM1P10, TAS2R63P, CYP3A7, FBN2, PHLDB2, PHF14, PARD3, DHX9, H2BC21, CTB-164L20.1, RAPGEF2, LIN7C, ATF7IP, EIF4B, RP11-526I8.2, TBL1XR1, ADD3, CHRNA3, RP11-313C15.2, NEDD4L, CTD-2566J3.2,
FAM135B, ANGPTL3, MYT1, RP11-381E24.4, CHL1, FRAS1, HNRNPC, PTPRZ1, LAMA4, RP11-18B3.3, CTB-23I7.1, RP11-354B3.1, STAG1, RP11-509P12.1, RO60, DST, THSD7B, ZNF460, H1-3, ACVR2B, STAB2, SULT1C2P2, OR9A2, AC004022.7, RP5-1092L12.2
